# NCI-H2228

Organism: Homo sapiens
Source: Harmonizome dataset GDSC Cell Line Gene Expression Profiles
Set type: cell line
Association: gene-cell line associations by differential expression of gene across cell lines
Measurement: gene expression by microarray

disease: adenocarcinoma; non-small cell lung cancer (Cell Line Ontology, CLO_0008067)

High expression (119):
- PAPPA2 (pappalysin 2)
- GCC1 (GRIP and coiled-coil domain containing 1)
- GCLM (glutamate-cysteine ligase modifier subunit)
- CGRRF1 (cell growth regulator with ring finger domain 1)
- IGF2R (insulin like growth factor 2 receptor)
- CTSL (cathepsin L)
- TDP2 (tyrosyl-DNA phosphodiesterase 2)
- ZFAND5 (zinc finger AN1-type containing 5)
- NQO2 (N-ribosyldihydronicotinamide:quinone dehydrogenase 2)
- SLC30A1 (solute carrier family 30 member 1)
- BAG2 (BAG cochaperone 2)
- IDO1 (indoleamine 2,3-dioxygenase 1)
- SLC38A6 (solute carrier family 38 member 6)
- MAP1LC3B (microtubule associated protein 1 light chain 3 beta)
- GSR (glutathione-disulfide reductase)
- GTF2E2 (general transcription factor IIE subunit 2)
- CCPG1 (cell cycle progression 1)
- TBC1D2 (TBC1 domain family member 2)
- SH3GLB1 (SH3 domain containing GRB2 like, endophilin B1)
- EIF2S1 (eukaryotic translation initiation factor 2 subunit alpha)
- FICD (FIC domain protein adenylyltransferase)
- SEL1L (SEL1L adaptor subunit of SYVN1 ubiquitin ligase)
- ABCC2 (ATP binding cassette subfamily C member 2)
- RAB23 (RAB23, member RAS oncogene family)
- CEBPG (CCAAT enhancer binding protein gamma)
- TIMM9 (translocase of inner mitochondrial membrane 9)
- ACOT13 (acyl-CoA thioesterase 13)
- SOAT1 (sterol O-acyltransferase 1)
- C2 (complement C2)
- ZDHHC7 (zDHHC palmitoyltransferase 7)
- DPY19L1 (dpy-19 like C-mannosyltransferase 1)
- ABCC1 (ATP binding cassette subfamily C member 1 (ABCC1 blood group))
- NUBP1 (NUBP iron-sulfur cluster assembly factor 1, cytosolic)
- GLRX (glutaredoxin)
- UBE2H (ubiquitin conjugating enzyme E2 H)
- IDH1 (isocitrate dehydrogenase (NADP(+)) 1)
- KYNU (kynureninase)
- AVL9 (AVL9 cell migration associated)
- TOR1A (torsin family 1 member A)
- CSF1 (colony stimulating factor 1)
- MAX (MYC associated transcriptional regulator X)
- PSEN1 (presenilin 1)
- CDC73 (cell division cycle 73)
- CLIC2 (CLIC family member 2)
- NCF2 (neutrophil cytosolic factor 2)
- TLK1 (tousled like kinase 1)
- SLK (STE20 like kinase)
- NAGPA (N-acetylglucosamine-1-phosphodiester alpha-N-acetylglucosaminidase)
- ATP6V1D (ATPase H+ transporting V1 subunit D)
- DDX10 (DEAD-box helicase 10)
- LPIN2 (lipin 2)
- RIOK2 (RIO kinase 2)
- PGD (phosphogluconate dehydrogenase)
- SQSTM1 (sequestosome 1)
- GFPT1 (glutamine--fructose-6-phosphate transaminase 1)
- LRP12 (LDL receptor related protein 12)
- ABLIM3 (actin binding LIM protein family member 3)
- HKDC1 (hexokinase domain containing 1)
- PTPRB (protein tyrosine phosphatase receptor type B)
- ITPR3 (inositol 1,4,5-trisphosphate receptor type 3)
- FASTKD2 (FASTK mitochondrial RNA regulator 2)
- PELO (pelota mRNA surveillance and ribosome rescue factor)
- ADAM15 (ADAM metallopeptidase domain 15)
- MGAT4B (alpha-1,3-mannosyl-glycoprotein 4-beta-N-acetylglucosaminyltransferase B)
- RTN4 (reticulon 4)
- ARPC5 (actin related protein 2/3 complex subunit 5)
- ASF1A (anti-silencing function 1A histone chaperone)
- HAPLN2 (hyaluronan and proteoglycan link protein 2)
- GGPS1 (geranylgeranyl diphosphate synthase 1)
- ABHD3 (abhydrolase domain containing 3, phospholipase)
- BHMT2 (betaine--homocysteine S-methyltransferase 2)
- GLYR1 (glyoxylate reductase 1 homolog)
- PVR (PVR cell adhesion molecule)
- ADSS2 (adenylosuccinate synthase 2)
- ANKRA2 (ankyrin repeat family A member 2)
- EDNRA (endothelin receptor type A)
- HSPA9 (heat shock protein family A (Hsp70) member 9)
- IGFBP1 (insulin like growth factor binding protein 1)
- NSMAF (neutral sphingomyelinase activation associated factor)
- ADH5 (alcohol dehydrogenase 5 (class III), chi polypeptide)
- ABCA4 (ATP binding cassette subfamily A member 4)
- ASPH (aspartate beta-hydroxylase)
- EHBP1 (EH domain binding protein 1)
- ITPKA (inositol-trisphosphate 3-kinase A)
- PPM1A (protein phosphatase, Mg2+/Mn2+ dependent 1A)
- TK2 (thymidine kinase 2)
- RPS6KA3 (ribosomal protein S6 kinase A3)
- CSNK1A1 (casein kinase 1 alpha 1)
- RIT1 (Ras like without CAAX 1)
- NRP1 (neuropilin 1)
- CYP39A1 (cytochrome P450 family 39 subfamily A member 1)
- TALDO1 (transaldolase 1)
- ZNF281 (zinc finger protein 281)
- ARSD (arylsulfatase D)
- RAB21 (RAB21, member RAS oncogene family)
- OSGIN1 (oxidative stress induced growth inhibitor 1)
- UGDH (UDP-glucose 6-dehydrogenase)
- PLEKHM1 (pleckstrin homology and RUN domain containing M1)
- GALC (galactosylceramidase)
- CTSC (cathepsin C)
- MAP2 (microtubule associated protein 2)
- F8A1 (coagulation factor VIII associated 1)
- DPP4 (dipeptidyl peptidase 4)
- DNAJA2 (DnaJ heat shock protein family (Hsp40) member A2)
- NINJ1 (ninjurin 1)
- PHEX (phosphate regulating endopeptidase X-linked)
- GARS1 (glycyl-tRNA synthetase 1)
- TNIP3 (TNFAIP3 interacting protein 3)
- TIMP4 (TIMP metallopeptidase inhibitor 4)
- SDCBP (syndecan binding protein)
- NCKAP1 (NCK associated protein 1)
- CSF2RA (colony stimulating factor 2 receptor subunit alpha)
- MAML3 (mastermind like transcriptional coactivator 3)
- NPC1 (NPC intracellular cholesterol transporter 1)
- BLVRB (biliverdin reductase B)
- CLIP1 (CAP-Gly domain containing linker protein 1)
- MEGF9 (multiple EGF like domains 9)
- IFI16 (interferon gamma inducible protein 16)
- UBFD1 (ubiquitin family domain containing 1)

Low expression (310):
VEZT, ZMAT5, ERP44, VPS53, UBE2C, ALB, NOTCH4, BLM, DGCR11, PICK1, SDF2L1, SRF, PDAP1, ATP5MF, AKAP9, DIDO1, TASP1, H1-4, KIF23, POLQ, WDR76, TTK, HMGB1, LMBR1L, ZKSCAN1,
MECOM, KIF20A, TSR1, SENP3, CKS2, KRIT1, IFT54, DIS3, CRCP, CENPM, CKAP2, MYCBP, PILRB, TAS2R1, ALPG, CABIN1, DBF4, PODNL1, HIRA, SIKE1, CPSF4, ZNF652, KIR3DL1, AKAP4, PAPOLG,
SESN1, MKI67, RBM48, CDC20, SPC25, AURKA, GCAT, BCL2A1, RBBP9, BUB1, EIF2B4, ATP5F1E, SHCBP1, HOXC4, PMPCB, CNTFR, PRKRIP1, KLK3, PTTG1, ZZEF1, ASPM, ZNF394, AIPL1, POLE, E2F8,
PIMREG, MUC3B, ESPL1, CCNB1, DBT, RRM2, SRPK2, MAGEF1, AURKB, PRC1, TAS2R10, CEP152, SNRPD3, ZNHIT1, ZNF280A, AVPR1A, KIF4A, ZNF587, OR7E37P, FOXP3, INPP5J, JRK, GYG2, SNX4, SEMA6A,
TTF2, CDC42, SF3A1, SMPD2, MRPL33, MAGEB2, ARID3B, DBH, HAND1, HNRNPA3P1, MAD2L1, SPAG5, KIF15, VAMP2, GTSE1, ELL, POLH, LRRC17, PPP4R2, TTN, PARD6B, KIF14, HADHA, ZNF669, MAP4K2,
CCNB2, BIRC5, HES2, BRD1, KRT24, GP1BA, TDG, TAF1B, LRRN2, NAT9, KDM6B, CEP192, TLX2, RFC2, CDH19, PIP5K1A, PPM1G, CD83, IQCC, SLC2A11, SECISBP2, CRH, FRZB, GINS4, FAM120C,
NEK2, ZNF3, COL2A1, ZGPAT, PLEKHA5, LONRF1, DLGAP5, KIF2C, MXD3, SGSM2, NEIL3, MDH2, OLFML2A, GGA1, MAST3, NUSAP1, ZNF184, UCKL1, FBXO5, RAPGEFL1, INPP5B, EN1, CENPA, PEX1, FIS1,
YOD1, POLR2J2, RAB40C, SYNGR1, SNRPD2, PCDHB17P, MPPE1, EPN1, POLDIP3, CEP76, FCN1, REEP4, HOXC10, PBK, RPS7, HCK, CALCR, TOP2A, H2AC8, BAX, MPHOSPH8, KIF11, PMP2, DSCC1, TEP1,
FANCI, MMP24, PLK1, PCLAF, GALK1, OR6A2, EXOSC1, PSG1, DEPDC1, KIF20B, TMA7, NCAPG, ARHGAP19, AP1S1, GPSM2, REL, CDC6, RPA1, PDE12, ING3, ELAVL2, HS6ST1, CEP55, NSMCE2, BUB1B,
SUZ12P1, BARX2, CD101, PDIA6, SERPINA10, NISCH, TMEM121, GUCA1B, H1-2, ACADVL, SV2A, ATP8B1, KCND3, HAP1, MAPK3, DDT, PART1, IGF2-AS, MAPK10, CEP131, ASGR1, POP7, FOXD1, MED9, DDX25,
KCTD17, ASF1B, FOXM1, GINS1, FZR1, TNKS2, PGF, PDE4B, TKTL1, STIL, RHAG, HMMR, FKBP1A, ALOXE3, LOC647070, CPOX, DDX27, CENPF, TMEM160, ZNF271P, H3C7, RHBDD3, EMC6, CCNA2, RPS21,
RPS20, PTBP2, TRAFD1, KIF18A, FLJ21369, GAS7, ADAMDEC1, OLIG2, SFI1, HOXC5, OTUD7B, CRYGC, MYEF2, EDAR, ZNF549, SLC35E3, GABRG3, TRIP13, LSM3, ZC3H7B, ORC6, PPP4C, UCP3, RNF167, COX7A2,
KDM1A, SMARCD2, PLCH2, LIMD2, KCNJ1, LYVE1, FOXO4, CD1C, MTMR3, STRN4
